12554859
Mus musculus, miEAA, miRBase Pubmed precursor

microRNAs (33):
mmu-mir-10b, mmu-mir-129-1, mmu-mir-129-2, mmu-mir-181a-2, mmu-mir-182, mmu-mir-183, mmu-mir-184, mmu-mir-185, mmu-mir-186, mmu-mir-187, mmu-mir-188, mmu-mir-190a, mmu-mir-191, mmu-mir-192, mmu-mir-193a, mmu-mir-194-1, mmu-mir-194-2, mmu-mir-195a, mmu-mir-196a-1, mmu-mir-196a-2, mmu-mir-199a-1, mmu-mir-199a-2, mmu-mir-200a, mmu-mir-200b, mmu-mir-201,
mmu-mir-202, mmu-mir-203, mmu-mir-204, mmu-mir-205, mmu-mir-206, mmu-mir-207, mmu-mir-208a, mmu-mir-24-1
